# ZNF79 (zinc finger protein 79)

Organism: Homo sapiens
Source: ChEA3 tissue library, ovary
Content: genes co-expressed with the factor in samples of this tissue

Co-expressed genes (300):
RP11-25H11.1, RNF2P1, VN1R38P, RP11-505K9.3, ACTR3BP3, RP11-459D20.1, RPL12P3, DEFA5, NAT16, ASCL4, TBC1D3P4, MRPL50P1, MTND5P13, ATP5F1AP8, RP11-228G3.1, RBPJP6, RP11-701I24.1, RP11-507K13.4, CYP2A7P1, FAM231C, OR56B3P, RP11-313H3.1, AHSP, RP11-344E13.1, OR2G2,
HMGN2P17, HNRNPA1P45, SLC25A18P1, FAM231A, AC073869.2, PDCD5P1, POLR3DP1, OR6U2P, LOC102723475, MTND5P9, MTCO3P43, RP11-81A1.8, TRBV7-6, RPL32P33, RP11-289A15.1, AC074367.1, P2RY4, ACTR1A, RP11-180P8.4, NDUFA5P12, RP11-274B18.3, MAGEA7P, LMO7DN, CTD-2649C14.1, LAIR2,
FOXE3, RPL7P39, AF238378.7, GAS2L2, CCDC169-SOHLH2, UPF3AP1, HMGB1P37, TRAPPC2P2, RP1-319M7.2, LINC02210, STRIP1, ATE1, SLC6A17, SNX18P10, CTD-2110K23.1, LIPT2, MED15, PCDHGB7, FBXO39, RAP1GAP, NRN1L, RP11-368N21.1, TXNRD2, DTHD1, RP11-75A9.3,
RP11-438E8.2, RP11-533K11.1, PTGER3, HPS6, TBC1D29P, SLC25A38P1, ABCG4, RP11-355K23B.1, THA1P, AC006116.20, RNF113A, RP11-126O22.10, AC007238.1, ZNF345, USP29, RP11-1137G4.4, BRD9, SLC35G3, CTSLP2, SUPT16HP1, MTATP6P26, KRTAP13-2, AC013429.4, HCN4, PHB1P12,
EGFL8, STK25P1, MTND3P1, RP11-60C6.5, RP11-529J17.3, RP11-345F18.1, XPO7, RP11-193E15.4, TEX35, RP11-632C17__A.1, GIPC3, CRMP1, PLEKHH2, C8orf74, AC090954.5, CTD-2518G19.1, OGG1, AC006987.4, OR9G1, DENND10P1, ATP6V0CP1, PITPNM3, RP11-126O22.3, PIGBOS1, RP11-281O15.5,
MCF2L2, ZFPM2, LYPD4, CTB-95D12.1, ZFAND2B, RP11-181C21.4, AC073264.10, PTH, CDC42SE1, ARID3A, TATDN3, SMCR8, OR2A2, CD160, OR5BK1P, TEX44, ALAS2, RP11-231N9.1, SLC18A2, JADE3, MARK2P15, XAGE3, RP11-108F13.2, MAPDA, SPRYD7,
PRKN, TMEM44, BANF2, GGNBP1, CNN2P7, PLGRKT, CHRNA2, DDX23, BCAS3, ABCD1, GS1-124K5.9, BICD2, SNX18P24, SLC25A51, PIGX, OR8G1, XXBAC-BPG111L9.8, CCDC81, PCOTH, PRKAR1AP1, RP11-144L1.8, LL22NC03-80A10.6, AGAP14P, RPL9P28, RP11-274J2.1,
ADIG, CANT1, ANTXRLP1, PRORSD1P, SCN2B, TMEM132D, SMPD4, RP11-766H1.1, LRRC38, RP3-426I6.2, CPSF4, LY6G6F, PRH1-PRR4, SNX25, MTCYBP29, GAPDHP69, IGKV2OR22-4, RBMX2P3, CTD-2547L16.3, CTD-2545G14.7, ZNF821, SLITRK3, RP11-259F16.3, NAIF1, RP11-317B17.3,
MTCO1P42, LINC00674, KRT125P, GOLIM4, RP11-16E18.1, TENT4B, TXNP6, RP11-504G3.4, CEACAM19, OR4S1, TNIP2, MAMLD1, RPL7AP65, PPIHP1, SLC13A3, KB-226F1.4, ACOT11, MBLAC1, CH17-39B16.1, PRDX3P2, BDP1, RPL21P121, PDGFA, ATG10, SIRT3,
SIDT2, GOLGA8K, RP11-259G18.3, KIAA1586, TRGV5P, FBXO10, SPOUT1, RECQL5, STK32C, NOG, RNF112, RP1-177A13.1, STARD6, NEIL1, RP11-662B19.1, OR2B2, FO538757.1, RP1-128O3.5, RP11-384B12.2, RP11-378J18.6, RP11-12N13.1, CES2, PRPF6, RP11-81A22.5, RTN3P1,
ATP1B1P1, DEK, AC068533.7, MIOX, BX004987.1, AC009965.1, CTD-2021A8.2, CRACR2A, AC004837.3, TMEM250, DYDC1, PRH1, HMGB1P13, RP1-138B7.4, RCC1L, AC024937.2, GMCL2, RP5-1061H20.3, KRT18P31, RPL21P65, NPM1P26, FAM163A, AC007041.2, RP11-618P17.4, RP11-319C21.1,
CICP20, CATSPERQ, RPS15AP24, UBE2V2P2, RPL7P9, PEBP1P2, HMGB1P31, ZNF18, RPS6P16, RP11-123C5.5, AL021546.6, SLC35G4, RP11-83M16.1, RP11-64D22.1, AKR7A2P1, SCHIP1, CYCSP38, RPL21P103, RP11-564C24.1, CTD-2224J9.8, RP11-603K19.1, OLFM4, RP11-43A1.1, SSMEM1, RP11-169D4.3
